Organism: Homo sapiens
Source: Enrichr library MAGNET 2023
Set type: genes differentially expressed in disease samples or models against controls
Resource: https://magnet-winterlab.herokuapp.com/

Genes (90):
AFAP1 AKAP5 ALDOC ANXA2 ATP10A ATP13A3 ATP6V0D2 BCAR3 BUB1B CARD11 CCDC80 CD2 CD69 CDH1 CH25H CIDEC CLDN1 CLEC7A CLMN CPNE5 CTSK DNA2 ENTREP1 EPCAM FABP1
FLT1 GAL GCNT2 GPNMB HTR2C IL12RB2 IL1RN ITGAL ITGAX KAZALD1 KCNN3 KRT19 KRT79 KYNU L1CAM LEPR LIPF LMO4 LY75 MAK MAMDC2 MATN2 MCAM MCOLN3 MMP8
MTMR7 NAAA NCEH1 NET1 NR1D1 NR2F6 NRG4 OLR1 PERP PHLDA1 PLP2 PLSCR1 PLXNC1 PRKAR2B PRKCH PRR5L PTPN12 RAB11FIP1 RUFY4 S100A11 SCGB1A1 SEMA3E SERPINB2 SFTPC SLC39A2
SLC6A4 SLC9A4 SLC9A7 SPP1 SULF2 TC2N TLR2 TMEM138 TMEM154 TMEM216 TREM1 TRIM29 UCK2 UCP3 VSTM2A

Gene set: Lung 2 Gautier Et Al. 2012
